PHOX2B (paired like homeobox 2B)
Homo sapiens, TransmiR v3, ChIP-seq

Level 1: binding at a predicted promoter (91):
- hsa-mir-302b
- hsa-mir-3155b
- hsa-let-7c
- hsa-mir-3927
- hsa-mir-6745
- hsa-mir-148b
- hsa-mir-4490
- hsa-mir-5699
- hsa-mir-4696
- hsa-mir-6782
- hsa-mir-3940
- hsa-mir-4740
- hsa-mir-302d
- hsa-mir-6800
- hsa-mir-7107
- hsa-mir-6889
- hsa-let-7a-3
- hsa-mir-4639
- hsa-mir-302a
- hsa-mir-4477a
- hsa-mir-4759
- hsa-mir-4763
- hsa-mir-2278
- hsa-mir-1297
- hsa-mir-6130
- hsa-mir-1243
- hsa-mir-206
- hsa-mir-4282
- hsa-mir-3913-1
- hsa-mir-6785
- hsa-mir-11400
- hsa-mir-3617
- hsa-mir-3919
- hsa-mir-4648
- hsa-mir-4286
- hsa-mir-670
- hsa-mir-128-2
- hsa-mir-24-1
- hsa-mir-611
- hsa-mir-6885
- hsa-mir-7855
- hsa-mir-6790
- hsa-mir-8053
- hsa-mir-3605
- hsa-mir-7515
- hsa-mir-23b
- hsa-mir-3619
- hsa-mir-548b
- hsa-mir-1267
- hsa-mir-504
- hsa-mir-9899
- hsa-mir-636
- hsa-let-7b
- hsa-mir-3908
- hsa-mir-8084
- hsa-mir-606
- hsa-mir-367
- hsa-mir-129-2
- hsa-mir-548f-4
- hsa-mir-12136
- hsa-mir-3198-2
- hsa-mir-3130-1
- hsa-mir-125b-2
- hsa-mir-8083
- hsa-mir-4451
- hsa-mir-8082
- hsa-mir-5189
- hsa-mir-3688-2
- hsa-mir-561
- hsa-mir-2355
- hsa-mir-3682
- hsa-mir-27b
- hsa-mir-12128
- hsa-mir-4708
- hsa-mir-5692c-2
- hsa-mir-6081
- hsa-mir-6078
- hsa-mir-922
- hsa-mir-891b
- hsa-mir-302c
- hsa-mir-6080
- hsa-mir-4491
- hsa-mir-99a
- hsa-mir-548ag-2
- hsa-mir-582
- hsa-mir-3529
- hsa-mir-588
- hsa-mir-148a
- hsa-mir-135b
- hsa-mir-548v
- hsa-mir-5692a-2

Level 2: binding at a promoter supported by high-throughput data (5):
hsa-mir-137 hsa-mir-2682 hsa-mir-3126 hsa-mir-4485 hsa-mir-6835
